RNA N6-methyladenosine Methyltransferase Complex (GO:0036396)
Homo sapiens, Enrichr library GO Cellular Component 2026

Set type: genes annotated to a Gene Ontology cellular component
Resource: http://www.geneontology.org/

Genes (9):
RBM15B, METTL14, METTL3, RBM15, CBLL1, METTL4, VIRMA, WTAP, ZC3H13
